acetyl-CoA transport
Rattus norvegicus, Gene Ontology annotations

The directed movement of acetyl-CoA into, out of or within a cell, or between cells, by means of some agent such as a transporter or pore. Acetyl-CoA is a derivative of coenzyme A in which the sulfhydryl group is acetylated; it is a metabolite derived from several pathways (e.g. glycolysis, fatty acid oxidation, amino-acid catabolism) and is further metabolized by the tricarboxylic acid cycle. It is a key intermediate in lipid and terpenoid biosynthesis.

Identifier: GO:0015876
Parent terms: is a fatty-acyl-CoA transport
Child terms with annotated genes: acetyl-CoA transmembrane transport (1)
Aspect: biological process
Evidence codes: IEA electronic annotation

Genes annotated directly (1):
- Slc25a47 (solute carrier family 25, member 47): involved in, IEA

Further genes annotated to more specific terms (1):
Slc33a1
